Organism: Gallus gallus
Source: Gene Ontology annotations
Aspect: biological process
Evidence codes: IBA biological aspect of ancestor; IEA electronic annotation

Genes annotated directly (5):
- MOCOS (molybdenum cofactor sulfurase): involved in, IEA
- GPHN (gephyrin): involved in, IEA; IBA
- MOCS2 (molybdenum cofactor synthesis 2): involved in, IEA
- MOCS3 (molybdenum cofactor synthesis 3): involved in, IEA
- MOCS1 (molybdenum cofactor synthesis 1): involved in, IEA; IBA

GO term: Mo-molybdopterin cofactor biosynthetic process
The chemical reactions and pathways resulting in the formation of the Mo-molybdopterin cofactor, essential for the catalytic activity of some enzymes. The cofactor consists of a mononuclear molybdenum (Mo) ion coordinated by one or two molybdopterin ligands.
Identifier: GO:0006777
Synonyms: Mo-molybdopterin cofactor anabolism; Mo-molybdopterin cofactor biosynthesis; Mo-molybdopterin cofactor formation; Mo-molybdopterin cofactor synthesis; Moco biosynthesis; Moco biosynthetic process
Parent terms: is a Mo-molybdopterin cofactor metabolic process; is a molybdopterin cofactor biosynthetic process
